Organism: Mus musculus
Source: Gene Ontology annotations
Aspect: molecular function
Evidence codes: EXP inferred from experiment; IEA electronic annotation; ISO sequence orthology; ISS sequence or structural similarity

Genes annotated directly (7):
- Polr1b: enables, ISS; ISO; IEA
- Polr2a: enables, ISS; IEA; ISO
- Polr1a: enables, EXP PMID:10589839; ISS; IEA; ISO
- Polr3b: enables, ISS; IEA; ISO
- Polrmt: enables, IEA
- Polr2b: enables, ISS; IEA; ISO
- Polr3a: enables, ISO

Further genes annotated to more specific terms (18):
Polr2c, Prim1, Polr2h, Polr1c, Primpol, Tert, Polr2f, Crcp, Polr3k, Prim2, Polr1h, Polr2l, Polr2j, Polr2i, Polr3h, Polr1d, Polr2k, Polr2e

GO term: 5'-3' RNA polymerase activity
Catalysis of the reaction: nucleoside triphosphate + RNA(n) = diphosphate + RNA(n+1); the synthesis of RNA from ribonucleotide triphosphates in the presence of a nucleic acid template, via extension of the 3'-end.
Identifier: GO:0034062
Parent terms: is a RNA polymerase activity
Child terms with annotated genes: DNA-directed RNA polymerase activity (24); RNA-directed RNA polymerase activity (3)
